GO term: group III metabotropic glutamate receptor activity
Species: Danio rerio
Database: Gene Ontology annotations
Description: A G protein-coupled receptor that is activated by L-AP-4 and inhibits adenylate cyclase activity.
Identifier: GO:0001642
Parent terms: is a adenylate cyclase inhibiting G protein-coupled glutamate receptor activity
Aspect: molecular function
Evidence codes: ISS sequence or structural similarity

Genes annotated directly (1):
- grm6b (glutamate metabotropic receptor 6b): enables, ISS PMID:22523578
